GO term: meiotic cell cycle
Species: Rattus norvegicus
Database: Gene Ontology annotations
Description: Progression through the phases of the meiotic cell cycle, in which canonically a cell replicates to produce four offspring with half the chromosomal content of the progenitor cell via two nuclear divisions.
Identifier: GO:0051321
Parent terms: is a cell cycle; is a reproductive process; part of sexual reproduction
Child terms with annotated genes: meiotic cell cycle process (224)
Aspect: biological process
Evidence codes: IBA biological aspect of ancestor; IDA direct assay; IEA electronic annotation; IEP expression pattern; ISO sequence orthology; ISS sequence or structural similarity; TAS traceable author statement

Genes annotated directly (16):
- Boll (boule RNA binding protein): acts upstream of or within, ISO | involved in, IEA
- Fkbp6 (FKBP prolyl isomerase family member 6): involved in, ISS; ISO
- Hormad1 (HORMA domain containing 1): involved in, ISS; IEA; ISO
- Hormad2 (HORMA domain containing 2): involved in, IEA; ISO
- Meiosin (meiosis initiator): involved in, ISO
- Mki67 (marker of proliferation Ki-67): acts upstream of or within, ISO | involved in, IBA
- Numa1 (nuclear mitotic apparatus protein 1): involved in, IEP PMID:15265698
- Pld6 (phospholipase D family, member 6): involved in, IBA; ISO
- Psma8 (proteasome 20S subunit alpha 8): involved in, IEA; ISO
- Six6os1 (Six6 opposite strand transcript 1): involved in, ISO
- Smc1a (structural maintenance of chromosomes 1A): acts upstream of or within, ISO | involved in, IDA PMID:10652260; IEP PMID:10652260; IEA
- Smc1b (structural maintenance of chromosomes 1B): acts upstream of or within, ISO | involved in, IEA
- Smc3 (structural maintenance of chromosomes 3): acts upstream of or within, ISO | involved in, IEP PMID:10652260; ISS; IEA; ISO
- Stag3 (STAG3 cohesin complex component): involved in, TAS PMID:11599053; IEA
- Stra8 (stimulated by retinoic acid 8): involved in, IEA; IBA; ISO
- Sycp3 (synaptonemal complex protein 3): acts upstream of or within, ISO | involved in, IBA

Genes annotated directly: involved in, IBA (14):
- Fam9b (family with sequence similarity 9, member B)
- Pkmyt1 (protein kinase, membrane associated tyrosine/threonine 1)
- Sycp3l2 (synaptonemal complex protein 3 like 2)
- Tubgcp3 (tubulin gamma complex component 3)
- Xlr3a (X-linked lymphocyte-regulated 3A)
- Xlr4a (X-linked lymphocyte-regulated 4A)
- Tubgcp4 (tubulin gamma complex component 4)
- Tubgcp6 (tubulin gamma complex component 6)
- LOC100911047 (X-linked lymphocyte-regulated protein 3A-like)
- LOC134484030 (X-linked lymphocyte-regulated protein 5C-like)
- Tubgcp5 (tubulin gamma complex component 5)
- LOC134484028 (X-linked lymphocyte-regulated protein 3A-like)
- Cdca2 (cell division cycle associated 2)
- 3830403N18Rikl (RIKEN cDNA 3830403N18 gene like)

Genes annotated directly: acts upstream of or within, ISO (12):
Actr2 Actr3 Asb7 Aurka Bend2 Mei1 Mlh1 Msh4 Nr2c2 Rad51 Rec8 Rpa1

Genes annotated directly: involved in, IEA (5):
- Meioc (meiosis specific with coiled-coil domain)
- Pms2 (PMS1 homolog 2, mismatch repair system component)
- Smc2 (structural maintenance of chromosomes 2)
- Smc4 (structural maintenance of chromosomes 4)
- Tex11 (testis expressed 11)

Further genes annotated to more specific terms (204):
Actb Actr10 Actr1a Ago4 Ankle1 Ankrd31 Aspm Asz1 Atm Atrx Bag6 Birc5 Brca2 Brdt Brip1 Brme1 Btbd18 C14h1orf146 Capza1 Capzb Catsperz Ccnb1ip1 Ccnb2 Ccne1 Ccne2
Cdc20 Cdc25b Cdk1 Cenpe Cenpv Cenpx Cep63 Chfr Chtf18 Cks2 Cpeb1 Cyp26b1 Dazl Dcaf13 Dctn1 Dctn2 Dctn3 Dctn4 Dctn5 Dctn6 Ddb1 Ddx4 Dicer1 Dmc1 Dmrtc2
Dnmt3l Edn1 Ednra Ehmt2 Eme1 Eme2 Ercc4 Ercc4l1 Ereg Espl1 Fanca Fancd2 Fancm Fbxo47 Fbxo5 Fignl1 Firrm Fmn2 Foxj2 Foxj3 Golga2 Gsk3b Haspin Hfm1 Hsf1
Hsf2bp Hsf5 Hspa2 Hus1 Iho1 Incenp Ing2 Kash5 Katnal2 Kctd19 Kif18a Knl1 Lsm14b M1ap Mael Majin Marf1 Mastl Mcmdc2 Mei4 Meikin Meiob Mlh3 Mnd1 Morc2b
Mos Mov10l1 Mre11 Msh5 Mus81 Mxd3 Mybl1 Myh9 Ncapd2 Ncapd3 Ncaph Ncaph2 Ndc1 Ndc80 Nppc Npr2 Nsun2 Nuf2 Orc4 Plk1 Pnma5 Ppp2r1a Prdm9 Prkar1a Psmc3ip
Psmd13 Pten Pttg1 Rab24 Rad1 Rad21l1 Rad50 Rad51c Rbm46 Rec114 Rhoa Rmi1 Rnf212 Rnf212b Rpl10l Rspo1 Septin1 Sgo1 Sgo2 Shcbp1l Shoc1 Siah1 Sirt7 Ska1 Ska2
Ska3 Skp1 Slc25a31 Slc2a8 Slx4 Spata22 Spdya Spidr Spire1 Spire2 Spo11 Sun1 Suv39h2 Swsap1 Syce1 Syce1l Syce2 Syce3 Sycp1 Sycp2 Syde1 Tdrd12 Tdrd9 Tdrkh Terb1
Terb2 Terf1 Tesmin Tex12 Tex14 Tex15 Tex19.1 Tex19.2 Top2a Top2b Top6bl Trip13 Ttk Tubg1 Tubg2 Ubb Ube2b Ubr2 Uchl3 Wapl Washc1 Washc5 Wee2 Wnt2 Zcwpw1
Zfp541 Zscan21 Zswim7 Zwint
